smoothened signaling pathway (GO:0007224)
Drosophila melanogaster, FlyEnrichr library GO Biological Process GeneRIF

Set type: genes linked to the term through PubMed papers that mention both

Genes (12):
ci, gish, Hrs, smo, Smurf, ihog, aPKC, Gprk2, yki, boi, ptc, hh
